Organism: Mus musculus
Source: singleCellBase
Tissue: Blood

Markers, PMID 32234482 (4):
Dlx2 Sp9 Dlx1 Ascl1

Cell type: Ob-ipcs, Blood
Papers: Cortical Neural Stem Cell Lineage Progression Is Regulated by Extrinsic Signaling Molecule Sonic Hedgehog
